mmu-miR-7012-5p
Mus musculus, DIANA-TarBase v9

Targets supported by HITS-CLIP (6):
Arhgdia H1f2 Osm Rps4x S100a11 Sult4a1
